Organism: Homo sapiens
Source: miEAA, NPInter mature

microRNAs (6):
- hsa-miR-100-5p
- hsa-miR-136-3p
- hsa-miR-199a-5p
- hsa-miR-199b-5p
- hsa-miR-433-3p
- hsa-miR-493-5p

microRNA set: FAM221A
